Organism: Homo sapiens
Source: DSigDB
Evidence: text mining of abstracts

Genes named with it (2):
- ATIC (5-aminoimidazole-4-carboxamide ribonucleotide formyltransferase/IMP cyclohydrolase): PMID 24443745, 21918180, 23199202, 21383064, 20615388, 20522731
- AURKB (aurora kinase B): PMID 24303202, 20664053, 23963133, 21944462, 20185792, 23531513

Compound: ACADESINE
